preaxial polydactyly I
Xenopus tropicalis, Alliance of Genome Resources disease annotations

A polydactyly characterized by the duplication of one or more skeletal components of a biphalangeal thumb and/or hallux that has material basis in homozygous mutation in the GLI1 gene (165220) on chromosome 12q13.

Identifier: DOID:0060987
Synonyms: PPD1; preaxial polydactyly type 1; Thumb polydactyly
Parent terms: is a autosomal recessive disease; is a Preaxial Polydactyly
Evidence codes: IEA electronic annotation

Associated genes (1):
- gli1 (GLI family zinc finger 1): implicated via orthology, IEA based on GLI1 (Hsa)
